Organism: Homo sapiens
Source: Harmonizome dataset GO Molecular Function Annotations 2015
Set type: molecular function

Genes (10):
AMBP, FKBP1A, FKBP1B, ITPR1, MCUB, PACSIN3, PHPT1, SLC30A1, STX1A, TNNI3

Gene list: calcium channel inhibitor activity
Stops, prevents, or reduces the activity of a calcium channel. (Gene Ontology, GO_0019855)
Link: http://amigo.geneontology.org/amigo/term/GO:0019855
